Organism: Homo sapiens
Source: Harmonizome dataset GO Biological Process Annotations
Set type: biological process
Association: gene-biological process associations from curated gene annotations
Measurement: association by literature curation

Genes (11):
- CNOT1 (CCR4-NOT transcription complex subunit 1)
- CNOT2 (CCR4-NOT transcription complex subunit 2)
- CNOT9 (CCR4-NOT transcription complex subunit 9)
- CRIPAK
- CYP7B1 (cytochrome P450 family 7 subfamily B member 1)
- FOXH1 (forkhead box H1)
- ISL1 (ISL LIM homeobox 1)
- KANK2 (KN motif and ankyrin repeat domains 2)
- PHB2 (prohibitin 2)
- STRN3 (striatin 3)
- ZNF366 (zinc finger protein 366)

Set: negative regulation of intracellular estrogen receptor signaling pathway
Any process that stops, prevents, or reduces the frequency, rate or extent of the activity of an intracellular estrogen receptor signaling pathway. (Gene Ontology, GO_0033147)
Link: http://amigo.geneontology.org/amigo/term/GO:0033147
